# isolated microphthalmia 4

Organism: Xenopus laevis
Source: Alliance of Genome Resources disease annotations
Evidence codes: IEA electronic annotation

An isolated microphthalmia that has material basis in mutation in the GDF6 gene on chromosome 8q22.

Associated genes (2):
- gdf6.L (growth differentiation factor 6 L homeolog): implicated via orthology, IEA based on GDF6 (Hsa)
- gdf6.S (growth differentiation factor 6 S homeolog): implicated via orthology, IEA based on GDF6 (Hsa)

Identifier: DOID:0060836
Synonyms: MCOP4
Parent terms: is a monogenic disease; is a isolated microphthalmia
